Organism: Macaca mulatta
Source: Gene Ontology annotations
Aspect: cellular component
Evidence codes: IBA biological aspect of ancestor; IEA electronic annotation

Genes annotated directly (2):
- BAD (BCL2 associated agonist of cell death): part of, IBA; IEA
- BCL2 (BCL2 apoptosis regulator): part of, IEA

GO term: BAD-BCL-2 complex
A heterodimeric protein complex consisting of BAD and BCL-2, members of the Bcl-2 family of anti- and proapoptotic regulators.
Identifier: GO:0097138
Parent terms: is a Bcl-2 family protein complex
